Phenotype: parasegment 8
Species: Drosophila melanogaster
Database: FlyBase phenotype annotations (phenotypic class, or the anatomical structure affected)
Description: Embryonic metameric unit comprising the posterior compartment of abdominal segment 2 and the anterior compartment of abdominal segment 3.
Identifier: FBbt:00000146
Parent terms: is a parasegment

Genes whose perturbation gives this phenotype (5):
- eIF4A (eukaryotic translation initiation factor 4A): eIF4A<162-7> PMID:8455559; eIF4A<162-5> PMID:8455559; eIF4A<162-8> PMID:8455559; 1 more
- ftz-f1 (ftz transcription factor 1): ftz-f1<209> PMID:14654217
- ftz (fushi tarazu): ftz<unspecified>; ftz<13> PMID:8852847; ftz<11> PMID:8852847
- Abd-B (Abdominal B): Abd-B<Fab-3,5> PMID:16818450
- abd-A (abdominal A): abd-A<C51> PMID:2575516; abd-A<P10> PMID:1680047; abd-A<MX1> PMID:2575516; 8 more
